Organism: Homo sapiens
Source: Harmonizome dataset COSMIC Cell Line Gene Mutation Profiles
Set type: cell line
Association: gene-cell line associations by mutation of gene in cell line
Measurement: gene mutation by data aggregation

Genes (222):
ACE2, ADGRL3, ADRA1B, AGAP3, AGRN, AKAP9, ANGEL2, ANKRD20A20P, APH1A, ARHGAP21, ASB15, ATP1A2, ATXN7, AXIN2, B3GNT3, BAHCC1, BAP1, BCAP29, C5AR2, CBLL1, CCDC61, CCDC88B, CD180, CDH4, CDH7,
CEACAM6, CELF2, CENPE, CEP89, CES4A, CLCNKB, COBL, COIL, COL4A1, COL5A3, COL6A1, COL6A2, CRACR2A, CSMD1, CUX1, CYP2C8, CYSLTR1, DAGLA, DCLK1, DEFB116, DENND1B, DENND2B, DENND4B, DGKI, DICER1,
DIP2C, DNAH17, DNMT3B, DPP6, DRC8, E2F2, EIF1AX, ENOPH1, EPHB2, ERCC5, ERCC6, ESPL1, F11R, FAM131B, FAM76B, FBXL16, FOXM1, FRS3, GALNT15, GATAD2A, GBP3, GFPT2, GGA1, GIPC2, GNA14,
GNL3, GPBAR1, GPR153, GPR158, GREB1, GRM5, HDX, HEPACAM2, HERC1, HIVEP3, HMGXB3, HNRNPUL2, HOXA10, HRNR, IGBP1, INPP4B, IQSEC1, KANSL1, KAT6B, KIAA1671, KIF21B, KIF22, KRT17, LDHAL6B, LIFR,
LIG3, LIMCH1, LONP1, LOXL2, LRFN4, LRRC26, MAGEC1, MANBA, MAP3K3, MCL1, MEPCE, METTL22, MFGE8, MIEF2, MMRN2, MROH2A, MSC, MSN, MUC12, MUC16, MUC4, MUCL3, MYEF2, MYF6, MYH1,
MYL5, MYO9B, NAXD, NDUFS3, NEDD4, NLRP8, NPFFR2, NRAS, NRXN1, NUP214, PARP10, PAX4, PCDHGB2, PDE4DIP, PGAP3, PHF3, PHLPP1, PIGG, PJVK, PLEC, PNRC2, POM121L2, PORCN, PPIL2, PPP1R9A,
PPTC7, PRSS45P, QRICH2, RAPGEF2, RBM12B, RBMX, REG3A, RGL2, RGS9BP, RHOBTB2, RIC8B, RIOK1, RIPK2, RNF181, RPGRIP1L, RPL29P12, RUFY2, SCRIB, SEC23IP, SEMA4B, SERPINA1, SH3KBP1, SIVA1, SLC18A1, SLC22A10,
SLC30A7, SLC33A2, SLC38A9, SLFN13, SNCAIP, SNRK, SOHLH2, SORBS1, SP110, STAB1, STT3A, TAS2R10, TAS2R13, THNSL2, TMC6, TNRC6B, TP53, TPPP, TPR, TRIM40, TRIP10, TRPM5, TRRAP, TSPEAR, TTC28,
UBE3D, UBQLNL, UNC45B, USP24, UTP25, VAV2, VCX3B, WDR76, WT1, XCR1, XIRP2, ZDHHC11B, ZIK1, ZMAT5, ZMYM4, ZNF257, ZNF26, ZNF395, ZNF493, ZNF518A, ZNF708, ZNF740

Gene list: HS940-T
disease: malignant melanoma (Cell Line Ontology, CLO_0004245)
